Organism: Homo sapiens
Source: Rat Genome Database disease ontology annotations
Evidence codes: IAGP association of genotype and phenotype

Genes annotated directly (1):
- TCN1: IAGP from ClinVar PMID:17576681; IAGP from ClinVar PMID:19686235; IAGP from ClinVar PMID:25640679; 2 more

Disease: Transcobalamin I Deficiency
Identifier: DOID:9003283
Synonyms: Cobalamin Pseudodeficiency due to Transcobalamin Deficiency; Cobalamin R Binder Protein Deficiency; TCN1 deficiency
Parent terms: is a inherited metabolic disorder
